microRNA set: pre-miRNA processing (GO:0031054)
Species: Mus musculus
Database: miEAA, GO Annotations indirect mature

microRNAs (60):
mmu-miR-106b-5p, mmu-miR-466l-3p, mmu-miR-20b-5p, mmu-miR-106a-5p, mmu-miR-466m-3p, mmu-miR-223-3p, mmu-miR-136-5p, mmu-let-7c-5p, mmu-miR-1198-5p, mmu-miR-3473b, mmu-miR-124-5p, mmu-miR-466i-3p, mmu-miR-743a-3p, mmu-miR-672-5p, mmu-miR-149-5p, mmu-miR-9-5p, mmu-miR-3064-5p, mmu-miR-717, mmu-miR-1955-3p, mmu-miR-3083-5p, mmu-miR-615-5p, mmu-miR-1b-5p, mmu-miR-466f-3p, mmu-miR-3057-3p, mmu-miR-340-5p,
mmu-miR-125b-5p, mmu-miR-5126, mmu-miR-466q, mmu-miR-181a-5p, mmu-miR-15a-5p, mmu-miR-3085-3p, mmu-miR-677-5p, mmu-let-7b-5p, mmu-miR-1264-3p, mmu-miR-1197-3p, mmu-miR-93-5p, mmu-miR-362-3p, mmu-miR-370-3p, mmu-miR-541-5p, mmu-miR-17-5p, mmu-let-7a-5p, mmu-miR-3074-5p, mmu-miR-30e-5p, mmu-miR-669b-5p, mmu-miR-383-5p, mmu-miR-542-3p, mmu-miR-5101, mmu-miR-329-3p, mmu-miR-297a-5p, mmu-miR-206-3p,
mmu-miR-34b-5p, mmu-miR-743b-3p, mmu-miR-466o-3p, mmu-miR-3095-3p, mmu-miR-20a-5p, mmu-miR-544-5p, mmu-miR-362-5p, mmu-miR-218-5p, mmu-miR-1a-3p, mmu-miR-802-5p
